Relations of Homo sapiens PRRG2 in MSigDB transcription factor motif sets, through Pathway Commons

PRRG2 has its expression controlled by CEBPA; LEF1; MAZ; REPIN1; SP1; TCF12; TCF3; TFAP4; ZEB1.